microRNA set: eosinophil degranulation (GO:0043308)
Species: Mus musculus
Database: miEAA, GO Annotations indirect mature

microRNAs (2):
- mmu-miR-34c-5p
- mmu-miR-149-5p
